Gene list: SF3A1
Species: Homo sapiens
Database: Harmonizome dataset Pathway Commons Protein-Protein Interactions
Description: splicing factor 3a, subunit 1, 120kDa. This gene encodes a subunit of the splicing factor 3a protein complex. The splicing factor 3a heterotrimer is a component of the mature U2 small nuclear ribonucleoprotein particle (snRNP). U2 small nuclear ribonucleoproteins play a critical role in spliceosome assembly and pre-mRNA splicing. [provided by RefSeq, Aug 2014] (NCBI Entrez Gene Database, 10291)
Link: http://www.ncbi.nlm.nih.gov/gene/10291
Set type: interacting protein
Association: protein-protein associations from low-throughput or high-throughput protein-protein interaction data
Measurement: association by data aggregation

Genes (1957):
A1CF AAK1 AARS1 ABCD1 ABCD3 ABCF1 ABCF3 ABT1 ACACA ACAD11 ACIN1 ACLY ACOT8 ACOT9 ACOX1 ACTA2 ACTB ACTBL2 ACTG1 ACTG2 ACTL6A ACTN1 ACTN2 ACTN3 ACTN4
ACTR1A ACTR2 ACTR3 ADAR ADCY5 ADGRV1 ADK ADNP AFG2A AFG2B AFG3L2 AGGF1 AGO1 AGO2 AGO3 AGPAT5 AGPS AGRN AHCY AHNAK AIFM1 AIMP1 AIMP2 AKAP8 AKAP8L
AKAP9 ALAD ALB ALDH18A1 ALDH1B1 ALDH1L2 ALDH2 ALDH3A2 ALKBH5 ALYREF AMPD1 ANAPC1 ANAPC2 ANAPC5 ANAPC7 ANKFY1 ANLN ANP32A ANXA1 ANXA11 ANXA2 ANXA7 AP1B1 AP2A1 AP2B1
AP2M1 AP3B1 APBB1 APBB1IP APC APEH APEX1 API5 APOB APOBEC3B AQR ARAP1 ARCN1 ARF4 ARF5 ARF6 ARFGEF2 ARFIP1 ARG1 ARGLU1 ARHGAP4 ARHGEF1 ARHGEF17 ARHGEF2 ARHGEF7
ARID1A ARMC8 ARPC2 ARRB1 ASAH1 ASB2 ASF1A ASPH ATAD1 ATAD2 ATAD3A ATAD3C ATE1 ATG12 ATG16L1 ATG2A ATG2B ATG3 ATG4A ATG4B ATG5 ATG7 ATL3 ATM ATP1A1
ATP1A2 ATP1A3 ATP1A4 ATP2A1 ATP2A2 ATP2A3 ATP2B1 ATP2B2 ATP2B3 ATP2B4 ATP4A ATP5F1A ATP5F1B ATP5F1C ATP5PB ATP6V1A ATP6V1B2 ATP6V1H ATR ATRX ATXN10 ATXN2L AUH AURKA AURKB
AXIN1 AZI2 BABAM1 BABAM2 BACH1 BAG2 BAG4 BAG6 BANF1 BAZ1A BAZ1B BBS9 BCAP31 BCAS2 BCL11B BCL7C BCLAF1 BDH1 BEND5 BICD1 BID BLM BMP2K BRCC3 BRD2
BRD4 BRD7 BRD8 BRIX1 BTAF1 BUB1 BUB1B BUB3 BUD23 BUD31 BYSL BZW1 BZW2 C11orf58 C18orf32 C19orf53 C1QBP CAD CALCOCO2 CALD1 CALR CALU CAMK1D CAMK2D CAMK2G
CAMKK2 CAMSAP2 CAMSAP3 CAND1 CANX CAP1 CAPG CAPN2 CAPRIN1 CAPZA1 CARD10 CARD9 CARS1 CASC3 CAT CAVIN1 CCAR1 CCDC106 CCDC124 CCDC6 CCDC77 CCDC88C CCDC9 CCDC97 CCNB1
CCNT1 CCT2 CCT3 CCT4 CCT5 CCT6A CCT7 CCT8 CDC14A CDC16 CDC20 CDC23 CDC27 CDC37 CDC40 CDC42 CDC42EP1 CDC5L CDC73 CDK1 CDK12 CDK17 CDK3 CDK9 CDKN2AIP
CEBPZ CELF1 CELF2 CEP57 CFL1 CGN CHCHD1 CHD1L CHD3 CHD4 CHD7 CHD8 CHEK1 CHERP CHI3L1 CHLSN CHM CHMP2A CHTOP CIRBP CIZ1 CKAP4 CKAP5 CKB CLASP1
CLASP2 CLCF1 CLGN CLINT1 CLP1 CLPB CLTC CLTCL1 CNN1 CNOT1 CNOT10 CNOT11 CNOT12 CNOT3 CNP COL17A1 COL8A1 COLGALT1 COPA COPB1 COPB2 COPE COPG1 COPG2 COPS3
COPS5 COPS6 COPS8 CORO7 COXFA4 CPNE3 CPSF1 CPSF2 CPSF3 CPSF4 CPSF6 CPSF7 CPT1A CRNKL1 CROCC CRTAP CRYBG1 CS CSDE1 CSE1L CSK CSNK1A1 CSNK1D CSNK1E CSNK2A1
CSNK2A2 CSNK2B CSTB CSTF1 CSTF2 CSTF3 CTNNA1 CTNNB1 CTNND1 CTPS1 CTPS2 CTTN CUL1 CUL3 CUL4A CUL4B CWC15 CWC22 CWC27 CWF19L1 CYFIP1 CYFIP2 CYP2C8 CYRIA CYRIB
DAP3 DARS1 DARS2 DAZAP1 DBR1 DCD DCTN1 DCTN2 DDB1 DDOST DDR1 DDX1 DDX17 DDX18 DDX19A DDX19B DDX20 DDX21 DDX23 DDX27 DDX39A DDX39B DDX3X DDX3Y DDX41
DDX42 DDX46 DDX47 DDX5 DDX50 DDX54 DDX55 DDX6 DECR2 DENND3 DEPDC7 DGAT2L7P DHCR24 DHCR7 DHRS2 DHX15 DHX16 DHX36 DHX38 DHX8 DHX9 DIAPH1 DIAPH3 DICER1 DIDO1
DIS3 DKC1 DLAT DLD DLGAP4 DLST DMAP1 DNAJA1 DNAJA2 DNAJA3 DNAJB11 DNAJB2 DNAJB6 DNAJC10 DNAJC13 DNAJC7 DNAJC8 DNAJC9 DNM1 DNM1L DNM2 DNM3 DNTTIP1 DNTTIP2 DOCK1
DOCK2 DOCK5 DOCK7 DOCK8 DPF2 DPY30 DPYSL2 DRG1 DSC1 DSG1 DSP DST DTYMK DUS3L DYNC1H1 DYNC1I2 DYNC1LI1 DYNC1LI2 DYNLL1 DYNLL2 EBNA1BP2 ECPAS ECT2 EDC4 EEA1
EED EEF1A1 EEF1A2 EEF1B2 EEF1D EEF1E1 EEF1G EEF2 EEFSEC EFTUD2 EGFR EHD1 EHD4 EHHADH EHMT1 EIF2B4 EIF2D EIF2S1 EIF2S2 EIF2S3 EIF3A EIF3B EIF3C EIF3D EIF3E
EIF3F EIF3G EIF3H EIF3I EIF3K EIF3L EIF3M EIF4A1 EIF4A2 EIF4A3 EIF4B EIF4E EIF4G1 EIF4G2 EIF4G3 EIF4H EIF5A EIF5A2 EIF5B ELAVL1 ELF2 ELMO2 ELP1 EMG1 EML4
ENAH ENKD1 ENO1 ENO2 EPB41L3 EPB41L5 EPPK1 EPRS1 EPS8L2 ERAL1 ERCC1 ERCC6L ERGIC3 ERH ERI2 ERLIN1 ERLIN2 ESF1 ESR1 ESR2 ESYT1 ESYT2 ETF1 ETV5 ETV6
EWSR1 EXOC1 EXOC2 EXOC3 EXOC4 EXOC5 EXOC7 EXOSC10 EXOSC2 EXOSC4 EXOSC5 EXOSC6 EZR F8 FAF1 FAF2 FAM110B FAM120A FANCD2 FANCI FAR1 FARP1 FASN FASTKD2 FBL
FBXO22 FDFT1 FEN1 FER FERMT1 FGFBP1 FHOD1 FIP1L1 FKBP8 FLG FLG2 FLII FLNA FLNB FLNC FMR1 FN1 FOXK1 FOXK2 FRG1 FTSJ3 FUBP1 FUBP3 FUS FXR1
FYCO1 FYTTD1 G3BP1 G3BP2 GABARAP GABARAPL1 GABARAPL2 GAK GALK1 GANAB GAPDH GAPVD1 GARS1 GART GAS7 GATAD2A GATAD2B GCFC2 GCN1 GEMIN2 GEMIN4 GEMIN5 GEMIN6 GFAP GFPT1
GFPT2 GIGYF1 GIPC1 GMDS GMPS GNA12 GNA13 GNA14 GNAI2 GNAI3 GNAL GNAO1 GNAS GNAT3 GNB3 GNL2 GNL3 GOLGA2 GOLGA3 GOLGA4 GOLGB1 GPATCH11 GPKOW GPRC5A GPS2
GRB2 GRIA4 GRK2 GRK3 GRWD1 GSDME GSK3A GSK3B GSN GSPT1 GSTP1 GTF2I GTF3C1 GTF3C2 GTF3C3 GTF3C4 GTF3C5 GTPBP1 GTPBP10 GTPBP4 GUF1 GULP1 GVINP1 GYS1 H1-1
H1-10 H1-2 H1-3 H1-4 H1-5 H2AC1 H2AC7 H2BC21 H2BC7 H3-3A H3-4 H3C2 H4C6 HACD3 HADHA HADHB HARS1 HAT1 HAUS7 HBS1L HCFC1 HCFC2 HDAC1 HDAC11 HDAC2
HDAC3 HDAC5 HDAC6 HDLBP HEATR1 HEATR3 HEATR4 HEBP1 HELLS HERC1 HEXIM1 HEXIM2 HHIP HIC2 HIP1R HIRA HJURP HKDC1 HLTF HMGB1 HMGB2 HMGB3 HMMR HNF4A HNRNPA0
HNRNPA1 HNRNPA2B1 HNRNPA3 HNRNPAB HNRNPC HNRNPCL1 HNRNPD HNRNPDL HNRNPF HNRNPH1 HNRNPH2 HNRNPH3 HNRNPK HNRNPL HNRNPLL HNRNPM HNRNPR HNRNPU HNRNPUL1 HNRNPUL2 HP1BP3 HPSE HR HRNR HS2ST1
HSD17B12 HSD17B4 HSDL2 HSP90AA1 HSP90AA2P HSP90AA4P HSP90AB1 HSP90AB2P HSP90AB4P HSP90B1 HSPA12A HSPA1B HSPA1L HSPA4 HSPA4L HSPA5 HSPA6 HSPA7 HSPA8 HSPA9 HSPB1 HSPD1 HSPH1 HTATSF1 HUWE1
IARS1 IDH1 IDH2 IDS IFI16 IGF2BP1 IGF2BP2 IGF2BP3 IK IKBIP IKBKB IKBKE IKBKG IKZF1 IL7R ILF2 ILF3 ILK ILKAP IMMT IMP3 IMPDH2 INTS1 INTS12 INTS13
INTS3 INTS6 INTS8 IPO5 IPO7 IPO8 IPO9 IQCB1 IQCH IQGAP1 IQGAP2 IQGAP3 IQSEC1 IRS4 ITCH ITGB2 ITGB4 ITPK1 JUP KANSL1 KARS1 KATNAL2 KCTD12 KDM1A KEAP1
KHDRBS1 KHSRP KIF11 KIF21A KIF27 KIF2C KIF4A KIF5A KIF5B KIF5C KIFBP KLB KLC1 KLHL12 KLHL40 KMT2D KNL1 KPNA1 KPNA2 KPNB1 KRI1 KRT1 KRT10 KRT13 KRT14
KRT15 KRT16 KRT17 KRT18 KRT19 KRT2 KRT24 KRT27 KRT4 KRT5 KRT6A KRT6B KRT7 KRT71 KRT73 KRT75 KRT77 KRT78 KRT8 KRT80 KRT9 KTI12 KTN1 KYAT3 LAD1
LAGE3 LAMB2 LANCL1 LARP1 LARP4 LARP4B LARS1 LAS1L LCP1 LDHA LDHB LDLRAP1 LENG9 LGALS3BP LIG3 LIMA1 LIMS1 LIN28A LMAN2 LMNA LMO7 LONP1 LPCAT1 LPCAT2 LRPPRC
LRRC1 LRRC40 LRRC47 LRRC59 LRRC8C LRRFIP2 LRWD1 LSM1 LSM14A LSM2 LSM3 LSM6 LSM7 LTV1 LUC7L LUC7L2 LUC7L3 LYAR LYZ M6PR MACF1 MAD1L1 MAGED2 MAGED4 MAGEE2
MAGOH MAGOHB MAIP1 MAP1A MAP1B MAP1LC3A MAP1LC3C MAP1S MAP2 MAP2K2 MAP2K3 MAP2K4 MAP2K7 MAP3K11 MAP4 MAP7 MAP7D1 MAPK1 MAPK14 MAPK8 MARCKS MARK1 MARK2 MARK3 MARK4
MARS1 MAT2A MATR3 MAX MBD3 MCCC2 MCM2 MCM3 MCM4 MCM5 MCM6 MCM7 MDC1 MDH2 MDN1 ME2 MED1 MED12 MED12L MED13 MED14 MED16 MED17 MED23 MED24
MED27 MED4 MELK MET METTL13 MFAP2 MGME1 MICU1 MIDEAS MIF MIOS MLEC MLF2 MLH1 MLKL MOGS MORF4L1 MORF4L2 MOV10 MPG MPHOSPH10 MPP2 MPST MRE11 MRM1
MRPL44 MRPL45 MRPS11 MRPS12 MRPS14 MRPS15 MRPS18B MRPS18C MRPS2 MRPS21 MRPS22 MRPS23 MRPS27 MRPS28 MRPS31 MRPS34 MRPS35 MRPS5 MRPS9 MSH2 MSH6 MSI2 MTA2 MTA3 MTAP
MTDH MTHFD1 MTHFD1L MTREX MVP MYBBP1A MYCBP2 MYH2 MYH9 MYL6 MYLK2 MYO15B MYO1B MYO1C MYO1E MYO1F MYO3B NAA38 NACC1 NAP1L1 NARF NARS1 NAT10 NBN NBPF8
NCAPD2 NCAPG NCAPH NCBP1 NCKAP1L NCOA3 NCOA5 NCOR1 NCOR2 NCSTN NDC80 NDUFA10 NDUFS1 NEK1 NEK9 NELFA NELFB NELFCD NELFE NF1 NFIC NFKB1 NFKB2 NIBAN1 NIBAN2
NIP7 NIPBL NIPSNAP1 NIPSNAP2 NME1 NME2 NMT1 NOA1 NOC4L NOL8 NOLC1 NOMO1 NONO NOP14 NOP2 NOP53 NOP56 NOP9 NPM1 NQO2 NR2C2 NR2F2 NR2F6 NR3C1 NRDC
NRG1 NRIP1 NSD2 NSF NSMAF NSUN2 NSUN5 NUAK1 NUCLEOLIN NUDC NUDCD1 NUDT21 NUF2 NUFIP2 NUMA1 NUP107 NUP133 NUP153 NUP155 NUP188 NUP205 NUP214 NUP37 NUP42 NUP50
NUP62 NUP85 NUP88 NUP93 NUP98 NUSAP1 NXF1 OAT OBI1 OGDH OGDHL OGT OLA1 OPLAH ORC2 ORC3 OTUD4 OTULINL OXSR1 P3H1 P4HB PABIR2 PABPC1 PABPC1L PABPC3
PABPC4 PABPC5 PABPN1 PAICS PAK1 PAK4 PARP1 PARP4 PARVA PARVB PATL1 PAXBP1 PAXIP1 PBRM1 PCBP1 PCBP2 PCF11 PCM1 PCMT1 PCMTD2 PCNA PCNT PDCD11 PDCD6 PDCD6IP
PDCD7 PDHA1 PDHB PDIA4 PDIA6 PDLIM7 PDPK1 PDXK PECR PEF1 PEG10 PEG3 PELO PELP1 PES1 PFKL PFKM PFKP PGAM5 PGD PHB1 PHF5A PHGDH PHIP PICALM
PIGK PIK3C3 PIK3R4 PIM1 PIMREG PIP4K2A PKM PKN1 PKN2 PKP3 PLAA PLEC PLIN3 PLK1 PLOD1 PLOD3 PLRG1 PLS1 PLS3 PML PNN PNO1 POFUT2 POGZ POLA1
POLA2 POLD1 POLD3 POLDIP3 POLE POLR1A POLR1C POLR2A POLR2B POLR2C POLR2E POLR2H POLR2I POLR3A POLR3B POLR3C POLR3D POLR3E POLR3H POLRMT POP1 POP5 PPA1 PPA2 PPAN
PPFIA1 PPIA PPIE PPIH PPIL4 PPL PPM1D PPP1CA PPP1CB PPP1CC PPP1R10 PPP2CB PPP2R1A PPP2R1B PPP2R2A PPP4R2 PPP4R3A PPP6R1 PPP6R3 PPT1 PRCC PRDX1 PRDX2 PRDX3 PRDX4
PRDX6 PREPL PRIM1 PRIM2 PRKAA1 PRKAA2 PRKAB1 PRKAB2 PRKACA PRKACB PRKAG1 PRKAG2 PRKAR2A PRKCA PRKCD PRKCI PRKCSH PRKD2 PRKD3 PRKDC PRKRA PRMT1 PRMT5 PROSER2 PRP4K
PRPF19 PRPF3 PRPF31 PRPF38B PRPF39 PRPF4 PRPF40A PRPF6 PRPF8 PRPH PRR4 PRRC2A PRRC2C PSMA2 PSMA4 PSMA5 PSMA6 PSMA7 PSMB1 PSMB3 PSMB4 PSMB5 PSMC1 PSMC2 PSMC3
PSMC4 PSMC5 PSMC6 PSMD1 PSMD11 PSMD12 PSMD13 PSMD14 PSMD2 PSMD3 PSMD4 PSMD6 PSMD7 PSPC1 PSTPIP2 PTBP1 PTBP2 PTBP3 PTCD3 PTK2B PUF60 PUM1 PUM2 PURA PUS1
PUS7 PWP1 PYM1 QARS QKI RACGAP1 RACK1 RAD18 RAD21 RAD50 RAE1 RALY RAN RANBP2 RANGAP1 RARS1 RARS2 RASSF1 RASSF5 RAVER1 RB1 RB1CC1 RBBP4 RBBP5 RBBP6
RBBP7 RBFOX2 RBM10 RBM12B RBM12B-AS1 RBM14 RBM15 RBM15B RBM17 RBM19 RBM22 RBM25 RBM27 RBM28 RBM3 RBM34 RBM39 RBM4 RBM42 RBM43 RBM45 RBM47 RBM5 RBM7 RBM8A
RBMS1 RBMX RBMXL2 RCBTB1 RCC1 RCC2 RCN1 RCN2 RCOR1 RCOR2 RECQL RFC1 RFC2 RFC3 RFC4 RFC5 RFX1 RFX5 RIF1 RING1 RIOK1 RMDN3 RNASEH1 RNF130 RNF17
RNF2 RNF32-DT RNH1 RNMT RNPC3 RNPEP RNPS1 ROCK2 RPA1 RPA2 RPA3 RPF2 RPL10 RPL10A RPL11 RPL12 RPL13 RPL13A RPL13AP3 RPL14 RPL15 RPL17 RPL18 RPL18A RPL19
RPL21 RPL22 RPL23 RPL23A RPL24 RPL26 RPL26L1 RPL27 RPL27A RPL28 RPL29 RPL3 RPL30 RPL31 RPL32 RPL35 RPL35A RPL36 RPL36A RPL36AL RPL37A RPL38 RPL3L RPL4 RPL5
RPL6 RPL7 RPL7A RPL8 RPLP0 RPLP1 RPLP2 RPN1 RPN2 RPP30 RPP38 RPS10 RPS11 RPS12 RPS13 RPS14 RPS15A RPS16 RPS17 RPS18 RPS19 RPS2 RPS20 RPS21 RPS23
RPS24 RPS25 RPS26 RPS27 RPS27L RPS28 RPS29 RPS3 RPS3A RPS4X RPS4Y1 RPS4Y2 RPS5 RPS6 RPS6KA1 RPS6KA2 RPS6KA3 RPS6KA4 RPS6KA6 RPS6KB2 RPS7 RPS8 RPS9 RPSA RRBP1
RRM1 RRP1 RRP12 RRP36 RSL1D1 RTCB RTRAF RUNX1 RUVBL1 RUVBL2 RXRB S100A10 S100A8 S100A9 SACK1D SACK1H SACS SAFB SAFB2 SAMHD1 SAP18 SART1 SART3 SCAF1 SCAF4
SCAF8 SCAMP3 SCCPDH SCFD2 SCN1A SCN3A SCRIB SCYL1 SCYL2 SDHA SEC16A SEC23A SEC23B SEC24B SEC24C SEC31B SEC61A1 SEC63 SEH1L SENP3 SEPTIN2 SEPTIN7 SEPTIN9 SERBP1 SERPINB12
SERPINB8 SERPINH1 SET SETX SF1 SF3A2 SF3A3 SF3B1 SF3B2 SF3B3 SF3B4 SF3B5 SFI1 SFPQ SFXN3 SGPL1 SH3BP1 SHC1 SHMT2 SHOC2 SHROOM3 SIK2 SIK3 SIN3A SIPA1L2
SIRT7 SKIC8 SLC1A5 SLC25A10 SLC25A12 SLC25A13 SLC25A24 SLC25A3 SLC25A42 SLC25A5 SLC25A6 SLC3A2 SLC7A5 SLC7A6 SLIRP SMAD3 SMARCA2 SMARCA4 SMARCA5 SMARCAD1 SMARCB1 SMARCC1 SMARCC2 SMARCD1 SMARCE1
SMC1A SMC2 SMC3 SMC4 SMCHD1 SMN2 SMNDC1 SMTN SMU1 SMURF1 SMYD2 SNAPC4 SND1 SNRNP200 SNRNP40 SNRNP48 SNRNP70 SNRPA SNRPA1 SNRPB SNRPB2 SNRPC SNRPD1 SNRPD2 SNRPD3
SNRPE SNRPF SNRPG SNRPN SNUPN SNW1 SNX12 SNX2 SON SOX15 SP1 SPATS2L SPEN SPR SPRR1B SPTAN1 SPTBN1 SQOR SQSTM1 SRCAP SREK1 SRP14 SRP19 SRP54 SRP68
SRP72 SRP9 SRPK1 SRPRA SRPRB SRPX SRRM1 SRRM2 SRRT SRSF1 SRSF10 SRSF11 SRSF12 SRSF2 SRSF3 SRSF4 SRSF5 SRSF6 SRSF7 SRSF8 SRSF9 SS18L1 SSB SSBP1 SSR1
SSR4 SSUH2 STAB1 STAG1 STAG2 STAT3 STAU1 STIP1 STK10 STK24 STK3 STK33 STK4 STRAP STRBP STXBP2 SUB1 SUGP2 SUGT1 SUMO1 SUMO2 SUN2 SUPT16H SUPT5H SUPV3L1
SURF4 SUZ12 SYK SYMPK SYNCRIP SYNE1 SYNE2 SYNGAP1 TAF12 TAF15 TAF5L TAF9 TANC2 TANK TAOK1 TARDBP TARS1 TBK1 TBKBP1 TBL1XR1 TCEA1 TCERG1 TCF20 TCOF1 TCP1
TECR TENT4A TEX10 TEX15 TFAM TFB2M TFCP2 TFG TFIP11 TFPI TGM3 THAP1 THOC1 THOC2 THOC6 THRAP3 TIA1 TIAL1 TIMM50 TIMM8A TJP1 TJP2 TLN1 TLN2 TMED10
TMED2 TMED9 TMEM160 TMEM214 TMEM33 TMOD3 TMPO TMTC2 TNFAIP2 TNFRSF10D TNIK TNK1 TNK2 TNPO1 TNPO2 TNRC6B TOGARAM1 TOP1 TOX4 TP53 TP53BP1 TPBG TPP1 TPR TPX2
TRA2A TRA2B TRAP1 TRIM21 TRIM24 TRIM25 TRIM27 TRIM28 TRIM29 TRIM33 TRIM41 TRIM55 TRIP12 TRIP13 TRMT112 TRMT1L TRMT2A TRMT6 TRMT61A TRRAP TRUB1 TSG101 TSKS TSLIG3A TSLIG3B
TSN TSR1 TTC27 TTC33 TTF2 TTK TTN TUBA1B TUBA1C TUBA3C TUBA3E TUBA4A TUBAL3 TUBB TUBB1 TUBB2A TUBB3 TUBB4A TUBB4B TUBB8 TUBG1 TUBGCP2 TUBGCP3 TUBGCP4 TUFM
TUT4 TWF1 TXN U2AF1 U2AF2 U2SURP UBA1 UBA5 UBA52 UBA7 UBAP2L UBC UBD UBE2L3 UBE2M UBE2N UBE2Q1 UBE2S UBE3C UBL4A UBN1 UBR5 UCHL5 UFD1 ULK3
UMPS UNC45A UPF1 UPF2 UQCRC2 USO1 USP10 USP11 USP15 USP24 USP30 USP39 USP47 USP48 USP7 USP9X UTP14A UTP18 UTP4 UTP6 UTRN VARS1 VARS2 VASN VASP
VCP VDAC1 VDAC2 VHL VIM VIPAS39 VPS33A VPS33B VPS35 VPS36 VPS51 VRK1 VTN WAPL WASHC5 WBP4 WDR18 WDR24 WDR26 WDR33 WDR36 WDR5 WDR59 WDR62 WDR74
WDR75 WDR77 WIZ WRNIP1 WWOX XAB2 XIRP1 XPC XPO1 XPO4 XPO5 XPO6 XPO7 XPOT XRCC1 XRCC4 XRCC5 XRCC6 XRN2 YAE1 YARS2 YBEY YBX1 YBX2 YBX3
YEATS4 YLPM1 YTHDC1 YTHDC2 YTHDF3 YWHAE YWHAG YWHAH YWHAQ YWHAZ YY1 ZBTB1 ZBTB7C ZC3H11A ZC3H13 ZC3H14 ZC3H15 ZC3H18 ZC3H4 ZC3HAV1 ZC3HC1 ZCCHC8 ZFR ZMAT5 ZMPSTE24
ZMYM2 ZMYM3 ZNF326 ZNF346 ZNF638 ZNF787 ZWILCH
